Compound: PRATOSARTAN
Species: Homo sapiens
Database: DGIdb

Targets (4):
- SLC22A6 (solute carrier family 22 member 6): inhibitor; ChEMBL
- AGTR1 (angiotensin II receptor type 1): inhibitor; ChEMBL, TTD
- SLC22A12 (solute carrier family 22 member 12): inhibitor; ChEMBL
- SLC22A8 (solute carrier family 22 member 8): inhibitor; ChEMBL
